mitochondrial respiratory chain complex IV (GO:0005751)
Caenorhabditis elegans, WormEnrichr library GO Cellular Component AutoRIF

Set type: genes linked to the term through PubMed papers that mention both

Genes (16):
acs-2 cox-4 cox-5A COX1 COX2 CYTB gpd-3 hinf-1 icl-1 isp-1 K07C5.2 mif-3 nhr-49 nuo-1 rad-8 rrf-1
